mmrn2
Homo sapiens, Harmonizome dataset GeneRIF Biological Term Annotations

multimerin 2. This gene encodes a protein belonging to the member of elastin microfibril interface-located (EMILIN) protein family. This family member is an extracellular matrix glycoprotein that can interfere with tumor angiogenesis and growth. It serves as a transforming growth factor beta antagonist and can interfere with the VEGF-A/VEGFR2 pathway. A related pseudogene has been identified on chromosome 6. [provided by RefSeq, Aug 2012] (NCBI Entrez Gene Database, 79812)

Set type: biological term
Association: gene-biological term associations from literature-supported statements describing functions of genes
Measurement: association by literature curation

Genes (4):
- CLEC14A (C-type lectin domain containing 14A)
- KDR (kinase insert domain receptor)
- MMRN2 (multimerin 2)
- VEGFA (vascular endothelial growth factor A)
